# parasympathetic nervous system development

Organism: Sus scrofa
Source: Gene Ontology annotations
Aspect: biological process
Evidence codes: IEA electronic annotation

The process whose specific outcome is the progression of the parasympathetic nervous system over time, from its formation to the mature structure. The parasympathetic nervous system is one of the two divisions of the vertebrate autonomic nervous system. Parasympathetic nerves emerge cranially as pre ganglionic fibers from oculomotor, facial, glossopharyngeal and vagus and from the sacral region of the spinal cord. Most neurons are cholinergic and responses are mediated by muscarinic receptors. The parasympathetic system innervates, for example: salivary glands, thoracic and abdominal viscera, bladder and genitalia.

Genes annotated directly (1):
- PHOX2B (paired like homeobox 2B): involved in, IEA

Further genes annotated to more specific terms (9):
ACKR3, EGR2, GDNF, NRP1, NRP2, PHOX2A, PLXNA3, PLXNA4, SEMA3F

Identifier: GO:0048486
Parent terms: is a system development; is a animal gross anatomical part developmental process; part of autonomic nervous system development
Child terms with annotated genes: preganglionic parasympathetic fiber development (8); postganglionic parasympathetic fiber development (1)
